acetylalkylglycerol acetylhydrolase activity
Danio rerio, Gene Ontology annotations

Catalysis of the reaction: 2-acetyl-1-alkyl-sn-glycerol + H2O = 1-alkyl-sn-glycerol + acetate + H+.

Identifier: GO:0047378
Parent terms: is a carboxylic ester hydrolase activity
Aspect: molecular function
Evidence codes: IEA electronic annotation

Genes annotated directly (2):
- aadac (arylacetamide deacetylase): enables, IEA
- nceh1b.2 (neutral cholesterol ester hydrolase 1b, tandem duplicate 2): enables, IEA
